Hypertelorism
Homo sapiens, Rat Genome Database disease ontology annotations

Abnormal increase in the interorbital distance due to overdevelopment of the lesser wings of the sphenoid.

Identifier: DOID:9003133
Synonyms: Hypertelorisms
Parent terms: is a Craniofacial Abnormalities
Child terms with annotated genes: Barber-Say syndrome (1); hyperphosphatasia with impaired intellectual development syndrome 1 (3); Opitz GBBB syndrome (1); frontonasal dysplasia 1 (1); frontonasal dysplasia 2 (1); frontonasal dysplasia 3 (1); Teebi hypertelorism syndrome (4); syndactyly-telecanthus-anogenital and renal malformations syndrome (1); Roberts syndrome (1); De Hauwere syndrome (2); Gillessen-Kaesbach-Nishimura Dysplasia (1); Marles Greenberg Persaud Syndrome (1); Hypospadias, Hypertelorism, Upper Lid Coloboma, and Mixed-Type Hearing Loss (1); Hamamy Syndrome (1); Schwartz-Lelek Syndrome (1); INTELLECTUAL DEVELOPMENTAL DISORDER WITH HYPERTELORISM AND DISTINCTIVE FACIES (1)
Evidence codes: EXP inferred from experiment; IAGP association of genotype and phenotype

Genes annotated directly (214):
- ADNP: IAGP from ClinVar; IAGP from ClinVar PMID:25741868
- H3-3A: IAGP from ClinVar PMID:25741868
- LZTR1: IAGP from ClinVar PMID:24362817; IAGP from ClinVar PMID:25741868
- MECP2: IAGP from ClinVar PMID:25741868
- SMARCAL1: IAGP from ClinVar PMID:25741868
- KCNA2: IAGP from ClinVar PMID:26648591
- ALX4: IAGP from ClinVar PMID:19692347
- RBBP5: IAGP from ClinVar PMID:25741868
- CEP120: IAGP from ClinVar PMID:25251415; IAGP from ClinVar PMID:25741868
- RAF1: IAGP from ClinVar; IAGP from ClinVar PMID:17603482; IAGP from ClinVar PMID:17603483
- SALL1: IAGP from ClinVar PMID:28492532
- APC: IAGP from ClinVar PMID:17963004
- AUTS2: IAGP from ClinVar PMID:25741868
- SIM1: IAGP from ClinVar PMID:25741868
- ARSA: IAGP from ClinVar PMID:10477432
- KCNJ2: IAGP from ClinVar PMID:12148092
- MAP3K7: IAGP from ClinVar PMID:25741868
- TICAM1: IAGP from ClinVar PMID:25741868
- ECHS1: IAGP from ClinVar PMID:25741868
- TCF20: IAGP from ClinVar PMID:25741868
- GLI3: IAGP from ClinVar PMID:25606469; IAGP from ClinVar PMID:25741868
- NR5A1: IAGP from ClinVar PMID:25741868
- SMARCA2: IAGP from ClinVar PMID:25533962
- LINS1: IAGP from ClinVar PMID:25741868
- AMOTL1: IAGP from ClinVar PMID:25741868
- RAC3: IAGP from ClinVar PMID:25741868
- PAX8: IAGP from ClinVar PMID:25741868
- SACS: IAGP from ClinVar PMID:18465152
- FRMPD4: IAGP from ClinVar; IAGP from ClinVar PMID:25741868
- KIF7: IAGP from ClinVar PMID:19666503
- CACNA1A: IAGP from ClinVar PMID:11439943
- TRIO: IAGP from ClinVar; IAGP from ClinVar PMID:25741868
- PMPCA: IAGP from ClinVar PMID:25741868
- RPS6KA3: IAGP from ClinVar; IAGP from ClinVar PMID:10094187; IAGP from ClinVar PMID:16199547; 1 more
- PAX3: IAGP from ClinVar PMID:1347148; IAGP from ClinVar PMID:20127975
- SMAD3: IAGP from ClinVar PMID:25741868
- COL4A2: IAGP from ClinVar PMID:25741868
- NEXMIF (neurite extension and migration factor): IAGP from ClinVar PMID:25741868
- MED12: IAGP from ClinVar PMID:25741868; IAGP from ClinVar PMID:28492532
- ATAD3A (ATPase family AAA domain containing 3A): IAGP from ClinVar PMID:33023636
- HDAC2: IAGP from ClinVar PMID:11302704
- CDK13: IAGP from ClinVar PMID:25741868
- GLI2 (GLI family zinc finger 2): IAGP from ClinVar PMID:25741868
- ACAN: IAGP from ClinVar PMID:25741868
- TRPS1: IAGP from ClinVar PMID:24648374
- TGFB3: IAGP from ClinVar PMID:25741868
- SH3BP2: IAGP from ClinVar PMID:28492532
- PTPN11: IAGP from ClinVar PMID:11704759; IAGP from ClinVar PMID:11992261; IAGP from ClinVar PMID:15121796; 1 more
- DLG4: IAGP from ClinVar PMID:25741868
- WDR20: IAGP from ClinVar PMID:25741868
- COL1A1: IAGP from ClinVar PMID:25741868
- SIN3A: IAGP from ClinVar PMID:17576681
- NUS1: IAGP from ClinVar PMID:25741868
- CITED2: IAGP from ClinVar PMID:25741868
- EMC1: IAGP from ClinVar PMID:25741868
- CEMIP2: IAGP from ClinVar PMID:25741868
- KLHL7: IAGP from ClinVar PMID:25741868
- PIGL: IAGP from ClinVar PMID:25741868
- FOXC1: IAGP PMID:17653043
- MAGEL2 (MAGE family member L2): IAGP from ClinVar; IAGP from ClinVar PMID:25473036
- LTBP1: IAGP from ClinVar PMID:25741868
- CPLANE1: IAGP from ClinVar PMID:25741868
- ITPR1 (inositol 1,4,5-trisphosphate receptor type 1): IAGP from ClinVar PMID:10664581; IAGP from ClinVar PMID:25741868
- LRP2: IAGP from ClinVar PMID:25158045
- CC2D2A: IAGP from ClinVar PMID:16199547; IAGP from ClinVar PMID:19574260
- RYBP: IAGP from ClinVar PMID:25741868
- TUBB: IAGP from ClinVar PMID:25741868
- TRAF7: IAGP from ClinVar PMID:25741868
- KMT2D: IAGP from ClinVar; IAGP from ClinVar PMID:20711175; IAGP from ClinVar PMID:21280141; 1 more
- ATP5F1A: IAGP from ClinVar PMID:23599390
- STAG2: IAGP from ClinVar PMID:28492532
- MAPK1: IAGP from ClinVar PMID:25741868
- SKI (SKI proto-oncogene): IAGP from ClinVar PMID:19114989; IAGP from ClinVar PMID:23023332
- RAD51: IAGP from ClinVar PMID:15908697
- DHX36: IAGP from ClinVar PMID:25741868
- TFAP2A: IAGP from ClinVar PMID:21204207; IAGP from ClinVar PMID:25741868
- ANKRD11: IAGP from ClinVar; IAGP from ClinVar PMID:25413698; IAGP from ClinVar PMID:25741868
- LTBP4: IAGP from ClinVar PMID:25741868
- FBN2: IAGP from ClinVar PMID:28492532
- AFF3: IAGP from ClinVar PMID:25741868
- FLNB: IAGP from ClinVar PMID:16752402
- SETD5: IAGP from ClinVar; IAGP from ClinVar PMID:25741868
- SATB2: IAGP from ClinVar PMID:25533962; IAGP from ClinVar PMID:25741868
- FREM1: IAGP from ClinVar PMID:25741868
- MT-TL1: IAGP from ClinVar PMID:10799437
- TBCK: IAGP from ClinVar PMID:25741868
- NOTCH2: IAGP from ClinVar PMID:21378985; IAGP from ClinVar PMID:25741868
- KMT2C (lysine methyltransferase 2C): IAGP from ClinVar PMID:25741868
- FBN1: IAGP from ClinVar PMID:25741868
- PIGN: IAGP from ClinVar PMID:17576681
- CHD4: IAGP from ClinVar; IAGP from ClinVar PMID:25741868
- KDM1A: IAGP from ClinVar PMID:25741868
- GJB2 (gap junction protein beta 2): IAGP from ClinVar PMID:10204859
- TWIST1: IAGP from ClinVar PMID:10649491
- SPOP: IAGP from ClinVar PMID:25741868
- SOX6 (SRY-box transcription factor 6): IAGP from ClinVar PMID:25741868
- KANSL1: IAGP from ClinVar PMID:24056718
- COL4A1: IAGP from ClinVar PMID:25741868
- SLC12A6: IAGP from ClinVar PMID:12368912
- CAMK2D: IAGP from ClinVar PMID:25741868
- UPF1: IAGP from ClinVar PMID:25741868
- ASXL2: IAGP from ClinVar PMID:27693232
- MNX1: IAGP from ClinVar PMID:25741868
- MYO7A: IAGP from ClinVar PMID:25741868
- ARID1B: IAGP from ClinVar; IAGP from ClinVar PMID:17576681; IAGP from ClinVar PMID:23929686; 1 more
- ATRX: IAGP from ClinVar; IAGP from ClinVar PMID:10632111; IAGP from ClinVar PMID:10995512; 1 more
- FAT4: IAGP from ClinVar; IAGP from ClinVar PMID:25741868; IAGP from ClinVar PMID:28492532
- MYO1E: IAGP from ClinVar PMID:28492532
- CFTR: IAGP from ClinVar PMID:25741868
- ASXL1: IAGP from ClinVar; IAGP from ClinVar PMID:25741868
- FREM2: IAGP from ClinVar PMID:25741868
- UBE3B: IAGP from ClinVar PMID:23687348; IAGP from ClinVar PMID:25741868
- TFAP2B: IAGP from ClinVar PMID:10802654
- ERF: IAGP from ClinVar PMID:25741868
- AMER1: IAGP from ClinVar PMID:19079258
- ARID1A: IAGP from ClinVar; IAGP from ClinVar PMID:25741868
- L1CAM: IAGP from ClinVar PMID:10797421; IAGP from ClinVar PMID:25741868
- FOXP1: IAGP from ClinVar PMID:28492532
- COL12A1: IAGP from ClinVar PMID:16199547
- ARVCF: IAGP from ClinVar PMID:25741868
- FGFR3: IAGP from ClinVar PMID:10053006; IAGP from ClinVar PMID:25741868
- RRAS2: IAGP from ClinVar PMID:17656362
- COMMD8: IAGP from ClinVar PMID:25741868
- MYT1L (myelin transcription factor 1 like): IAGP from ClinVar PMID:25741868
- DYNC1H1: IAGP from ClinVar PMID:25741868; IAGP from ClinVar PMID:28492532
- IARS2: IAGP from ClinVar PMID:25741868
- RNU6ATAC: IAGP from ClinVar PMID:25741868
- MAF (MAF bZIP transcription factor): IAGP from ClinVar; IAGP from ClinVar PMID:25741868
- COQ8A: IAGP from ClinVar PMID:25741868
- ACTL6A: IAGP from ClinVar PMID:25741868
- BPTF: IAGP from ClinVar PMID:28942966
- KIDINS220: IAGP from ClinVar PMID:25741868
- PSMC5: IAGP from ClinVar PMID:25741868
- RIT1: IAGP from ClinVar PMID:24033266
- RAB5C: IAGP from ClinVar PMID:25741868
- KIF11: IAGP from ClinVar PMID:25741868
- TGFBR2: IAGP from ClinVar PMID:25741868
- KIF1A: IAGP from ClinVar PMID:25265257; IAGP from ClinVar PMID:25741868
- ADAMTS3: IAGP from ClinVar PMID:30450763
- EP300: IAGP from ClinVar; IAGP from ClinVar PMID:25741868
- EED: IAGP from ClinVar PMID:25741868
- PIK3CA: IAGP from ClinVar PMID:23946963
- COL3A1: IAGP from ClinVar PMID:25741868
- COL5A1: IAGP from ClinVar PMID:25741868
- ALG8: IAGP from ClinVar PMID:23806237
- PACS1: IAGP from ClinVar PMID:25741868
- CIC: IAGP from ClinVar; IAGP from ClinVar PMID:25741868
- EHMT1: IAGP from ClinVar PMID:25741868
- DDX3X: IAGP from ClinVar PMID:22722829; IAGP from ClinVar PMID:25741868
- CHD7: IAGP from ClinVar; IAGP from ClinVar PMID:16169932; IAGP from ClinVar PMID:16400610; 2 more
- CLCN4: IAGP from ClinVar PMID:25741868
- FGD1: IAGP from ClinVar; IAGP from ClinVar PMID:14560308; IAGP from ClinVar PMID:19261807; 1 more
- SCAPER: IAGP from ClinVar PMID:25741868
- CREBBP: IAGP from ClinVar; IAGP from ClinVar PMID:25741868
- KCNT1: IAGP from ClinVar PMID:25741868
- KAT6B: IAGP from ClinVar PMID:22077973; IAGP from ClinVar PMID:25741868
- POGZ: IAGP from ClinVar PMID:25741868
- TLK2: IAGP from ClinVar; IAGP from ClinVar PMID:25741868
- ACTG1: IAGP from ClinVar PMID:25741868
- CHD3 (chromodomain helicase DNA binding protein 3): IAGP from ClinVar PMID:25741868
- MID1: IAGP from ClinVar PMID:25741868
- LRBA: IAGP from ClinVar PMID:25741868
- COL11A1: IAGP from ClinVar PMID:10486316; IAGP from ClinVar PMID:17576681; IAGP from ClinVar PMID:19449424; 2 more
- CNTNAP1: IAGP from ClinVar PMID:25741868
- GABRA3: IAGP from ClinVar PMID:27572814
- FGFR2: IAGP from ClinVar; IAGP from ClinVar PMID:10067911; IAGP from ClinVar PMID:11390973; 2 more
- TRPM4: IAGP from ClinVar PMID:21887725
- MED13L: IAGP from ClinVar PMID:25741868
- CHRNB2: IAGP from ClinVar PMID:28492532
- OBSL1: IAGP from ClinVar PMID:25741868
- GABRG2: IAGP from ClinVar PMID:22539854
- AFG2A: IAGP from ClinVar PMID:25741868
- SPTBN1: IAGP from ClinVar PMID:25741868
- VARS2: IAGP from ClinVar PMID:12345; IAGP from ClinVar PMID:25741868
- USP9X: IAGP from ClinVar; IAGP from ClinVar PMID:25741868
- ARMC9: IAGP from ClinVar PMID:25741868
- CSNK2A1 (casein kinase 2 alpha 1): IAGP from ClinVar PMID:27048600
- MED13: IAGP from ClinVar PMID:25741868
- FOXG1: IAGP from ClinVar PMID:25741868; IAGP from ClinVar PMID:28492532
- TTN: IAGP from ClinVar PMID:25741868
- PAH: IAGP from ClinVar PMID:10479481
- SCN1A: IAGP from ClinVar PMID:25741868
- GNAS: IAGP from ClinVar PMID:10980525
- ASXL3 (ASXL transcriptional regulator 3): IAGP from ClinVar PMID:25741868
- TCF4: IAGP from ClinVar PMID:16199547
- MYO15A: IAGP from ClinVar PMID:21917145; IAGP from ClinVar PMID:24033266
- DYRK1A: IAGP from ClinVar PMID:25944381
- CTNNB1: IAGP from ClinVar PMID:22142829
- ARFGEF1: IAGP from ClinVar PMID:25741868
- SON: IAGP from ClinVar PMID:25741868
- GATAD2B: IAGP from ClinVar; IAGP from ClinVar PMID:25741868
- PAK3: IAGP from ClinVar PMID:25741868
- MAP2K2: IAGP from ClinVar PMID:17366577
- EFNB1: EXP from CTD PMID:15166289; IAGP from ClinVar
- SLC52A3 (solute carrier family 52 member 3): IAGP from ClinVar; IAGP from ClinVar PMID:21512156
- NOG: IAGP from ClinVar PMID:16532400
- ARID2 (AT-rich interaction domain 2): IAGP from ClinVar PMID:25741868
- AGO2: IAGP from ClinVar PMID:25741868
- NALCN: IAGP from ClinVar PMID:25683120; IAGP from ClinVar PMID:25741868
- RSF1: IAGP from ClinVar PMID:25741868
- DHX30: IAGP from ClinVar PMID:25741868
- CEP290: IAGP from ClinVar PMID:25741868
- GRIN2B: IAGP from ClinVar PMID:25741868
- NSD1: IAGP from ClinVar; IAGP from ClinVar PMID:12464997
- CHD8 (chromodomain helicase DNA binding protein 8): IAGP from ClinVar PMID:25741868
- KMT2A: IAGP from ClinVar; IAGP from ClinVar PMID:25741868
- ACADM: IAGP from ClinVar PMID:11346377
- SOS1: IAGP from ClinVar PMID:16267129; IAGP from ClinVar PMID:25741868
- NF1: IAGP from ClinVar PMID:10712197; IAGP from ClinVar PMID:25741868
- SNAP25: IAGP from ClinVar PMID:25741868
- B9D1: IAGP from ClinVar PMID:17576681
- KRAS: IAGP from ClinVar; IAGP from ClinVar PMID:25741868; IAGP from ClinVar PMID:26854235
- PTCH1 (patched 1): IAGP from ClinVar PMID:25637381; IAGP from ClinVar PMID:25741868
- TCF12: IAGP from ClinVar PMID:25741868

Genes annotated directly: IAGP from ClinVar (39):
WDR45, KMT2B, PUF60, NPR2, BRWD3, PORCN, ACTB, NFIA, CAMK2A, MYH10, DSCAM, SHH, ARX, FGFR1, ROR2, CTCF, UBE2A, KCNQ2, KMT5B, SAMD9, AFF2, SNRNP200, DVL1, SENP7, ASPM,
HERC2, INTS1, CCND2, MYRF, GDI1, IL1RAPL1, PCDH19, ADGRG1, MYCN, MSTO1, KAT6A, FLNA, RAC1, TAF1

Further genes annotated to more specific terms (15):
PGAP2, ALX1, PITX2, SPECC1L, ESCO2, ALG9, GJA1, CCNQ, SPECC1L-ADORA2A, PIGV, CDH11, CCNK, TWIST2, ALX3, IRX5
